HMG 1/2 box
Homo sapiens, Enrichr library Pfam InterPro Domains

Set type: genes whose proteins contain a domain or belong to a family
Resource: ftp://ftp.ebi.ac.uk/pub/databases/interpro/

Genes (47):
- BBX (BBX high mobility group box domain containing)
- CIC (capicua transcriptional repressor)
- HBP1 (HMG-box transcription factor 1)
- HMG20A (high mobility group 20A)
- HMG20B (high mobility group 20B)
- HMGB1 (high mobility group box 1)
- HMGB1P10 (high mobility group box 1 pseudogene 10)
- HMGB2 (high mobility group box 2)
- HMGB3 (high mobility group box 3)
- HMGXB4 (HMG-box containing 4)
- IPR000910
- KMT2C (lysine methyltransferase 2C)
- KMT2D (lysine methyltransferase 2D)
- LEF1 (lymphoid enhancer binding factor 1)
- NSD2 (nuclear receptor binding SET domain protein 2)
- PBRM1 (polybromo 1)
- PMS1 (PMS1 homolog 1, mismatch repair system component)
- SMARCE1 (SWI/SNF related BAF chromatin remodeling complex subunit E1)
- SOX1 (SRY-box transcription factor 1)
- SOX10 (SRY-box transcription factor 10)
- SOX11 (SRY-box transcription factor 11)
- SOX12 (SRY-box transcription factor 12)
- SOX13 (SRY-box transcription factor 13)
- SOX14 (SRY-box transcription factor 14)
- SOX15 (SRY-box transcription factor 15)
- SOX17 (SRY-box transcription factor 17)
- SOX18 (SRY-box transcription factor 18)
- SOX2 (SRY-box transcription factor 2)
- SOX21 (SRY-box transcription factor 21)
- SOX3 (SRY-box transcription factor 3)
- SOX30 (SRY-box transcription factor 30)
- SOX4 (SRY-box transcription factor 4)
- SOX5 (SRY-box transcription factor 5)
- SOX6 (SRY-box transcription factor 6)
- SOX7 (SRY-box transcription factor 7)
- SOX8 (SRY-box transcription factor 8)
- SOX9 (SRY-box transcription factor 9)
- SP100 (SP100 nuclear body protein)
- SRY (sex determining region Y)
- SSRP1 (structure specific recognition protein 1)
- TCF7L1 (transcription factor 7 like 1)
- TCF7L2 (transcription factor 7 like 2)
- TFAM (transcription factor A, mitochondrial)
- TOX (thymocyte selection associated high mobility group box)
- TOX2 (TOX high mobility group box family member 2)
- TOX4 (TOX high mobility group box family member 4)
- UBTF (upstream binding transcription factor)
